Set: MP_NARROW_HEAD
Species: Mus musculus
Database: MSigDB 2026.2.Mm, Mammalian Phenotype Ontology
Description: a shorter ear- to -ear distance resulting in the appearance of a thin face and a protruding nasal region
Exact source: MP:0003742

Members (6):
Slc10a7 Gtf2i Fgf9 2700049A03Rik Gtf2ird1 Trp53bp2
